solute:proton symporter activity
Aspergillus nidulans FGSC A4, Gene Ontology annotations

Enables the transfer of a solute or solutes from one side of a membrane to the other according to the reaction: solute(out) + H+(out) = solute(in) + H+(in).

Identifier: GO:0015295
Synonyms: solute:hydrogen symporter activity
Parent terms: is a proton transmembrane transporter activity; is a solute:monoatomic cation symporter activity
Child terms with annotated genes: carbohydrate:proton symporter activity (90); myo-inositol:proton symporter activity (4)
Aspect: molecular function
Evidence codes: IBA biological aspect of ancestor

Genes annotated directly (1):
- ANIA_04150 (putative MFS transporter): enables, IBA

Further genes annotated to more specific terms (94):
ANIA_00233, ANIA_00250, ANIA_00501, ANIA_00713, ANIA_00938, ANIA_01109, ANIA_01276, ANIA_01577, ANIA_01797, ANIA_01830, ANIA_01865, ANIA_01889, ANIA_02289, ANIA_02465, ANIA_02466, ANIA_02475, ANIA_02544, ANIA_02584, ANIA_02585, ANIA_02601, ANIA_02614, ANIA_02665, ANIA_02814, ANIA_02958, ANIA_02974,
ANIA_02982, ANIA_03115, ANIA_03199, ANIA_03204, ANIA_03220, ANIA_03233, ANIA_03261, ANIA_03357, ANIA_03498, ANIA_03515, ANIA_03836, ANIA_03990, ANIA_04148, ANIA_04277, ANIA_04316, ANIA_04590, ANIA_04621, ANIA_04630, ANIA_05029, ANIA_05050, ANIA_05067, ANIA_05104, ANIA_05263, ANIA_05304, ANIA_05551,
ANIA_05734, ANIA_05860, ANIA_05917, ANIA_06098, ANIA_06454, ANIA_06669, ANIA_06805, ANIA_06811, ANIA_06831, ANIA_06834, ANIA_06848, ANIA_06923, ANIA_07067, ANIA_07088, ANIA_07097, ANIA_07119, ANIA_07344, ANIA_07667, ANIA_07866, ANIA_07938, ANIA_08084, ANIA_08112, ANIA_08347, ANIA_08394, ANIA_08400,
ANIA_08448, ANIA_08464, ANIA_08467, ANIA_08737, ANIA_08889, ANIA_08912, ANIA_08972, ANIA_09169, ANIA_09173, ANIA_09184, ANIA_09295, ANIA_10658, ANIA_10692, ANIA_10891, ANIA_11029, fmqE, hxt8, mfsA, qutD
